Organism: Homo sapiens
Source: Probes & Drugs

Targets (14):
- BLM (BLM RecQ like helicase): biochemical pActivity 6.0
- CHRM1 (cholinergic receptor muscarinic 1): biochemical pActivity 4.55
- FFP: biochemical pActivity 4.28
- GRIN1 (glutamate ionotropic receptor NMDA type subunit 1): biochemical pActivity 6.85
- GRIN2A (glutamate ionotropic receptor NMDA type subunit 2A): biochemical pActivity 6.85
- GRIN2B (glutamate ionotropic receptor NMDA type subunit 2B): biochemical pActivity 6.85
- GRIN2C (glutamate ionotropic receptor NMDA type subunit 2C): biochemical pActivity 6.85
- GRIN2D (glutamate ionotropic receptor NMDA type subunit 2D): biochemical pActivity 6.85
- GRIN3A (glutamate ionotropic receptor NMDA type subunit 3A): biochemical pActivity 6.85
- GRIN3B (glutamate ionotropic receptor NMDA type subunit 3B): biochemical pActivity 6.85
- KDM4E (lysine demethylase 4E): biochemical pActivity 4.6
- LMNA (lamin A/C): biochemical pActivity 8.3
- PMP22 (peripheral myelin protein 22): biochemical pActivity 4.07
- TSHR (thyroid stimulating hormone receptor): biochemical pActivity 4.4

Compound: ACPC
